Disease: muscular dystrophy
Species: Caenorhabditis elegans
Database: Alliance of Genome Resources disease annotations
Description: A myopathy is characterized by progressive skeletal muscle weakness degeneration.
Identifier: DOID:9884
Synonyms: muscular dystrophies; myodystrophica; myodystrophies; myodystrophy
Parent terms: is a myopathy
Child terms with annotated genes: congenital muscular dystrophy (42); oculopharyngodistal myopathy (3); oculopharyngeal muscular dystrophy (1); distal myopathy (21); glycogen storage disease VII (2); Duchenne muscular dystrophy (21); limb-girdle muscular dystrophy (49); Emery-Dreifuss muscular dystrophy (17); facioscapulohumeral muscular dystrophy (9); myotonic disease (17); Becker muscular dystrophy (1)
Evidence codes: IEA electronic annotation; IMP mutant phenotype

Associated genes (34):
- anc-1 (Calponin-homology (CH) domain-containing protein;KASH domain-containing protein;Nuclear anchorage protein 1): implicated via orthology, IEA based on SYNE1 (Hsa)
- baf-1 (Barrier-to-autointegration factor 1): implicated, IMP (gk324) PMID:17698609
- cav-1 (Caveolin;Caveolin-1): implicated via orthology, IEA based on CAV3 (Hsa); IEA based on cav3 (Dre)
- cav-2 (Caveolin-2): implicated via orthology, IEA based on cav3 (Dre)
- cka-1 (Choline/ethanolamine kinase): implicated via orthology, IEA based on CHKB (Hsa)
- cka-2 (Choline kinase A2): implicated via orthology, IEA based on CHKB (Hsa)
- ckb-1 (Choline kinase B1): implicated via orthology, IEA based on CHKB (Hsa)
- ckb-2 (Choline kinase B2): implicated via orthology, IEA based on CHKB (Hsa)
- ckb-3 (Putative choline kinase B3): implicated via orthology, IEA based on CHKB (Hsa)
- ckb-4 (Choline/ethanolamine kinase): implicated via orthology, IEA based on CHKB (Hsa)
- clp-1 (Calpain clp-1): implicated via orthology, IEA based on CAPN3 (Hsa)
- clp-7 (Calpain catalytic domain-containing protein): implicated via orthology, IEA based on CAPN3 (Hsa)
- dgn-1 (Dystroglycan 1): implicated via orthology, IEA based on Dg (Dme)
- dys-1 (Dystrophin;Dystrophin-1): implicated via orthology, IEA based on Dmd (Rno), Dys (Dme)
- fer-1 (C2 domain-containing protein;Sperm vesicle fusion protein fer-1): implicated via orthology, IEA based on DYSF (Hsa), dysf (Dre)
- flad-1 (FAD synthase;Molybdenum cofactor biosynthesis protein-like region): implicated via orthology, IEA based on FLAD1 (Hsa)
- kdp-1 (KASH (Klarsicht/ANC-1/Syne Homology) Domain Protein): implicated, IMP PMID:19638405
- lam-3 (Laminin subunit alpha lam-3): implicated via orthology, IEA based on LAMA2 (Hsa); IEA based on lama2 (Dre) | implicated, IMP PMID:12783803
- lea-1 (Plant Late Embryo Abundant (LEA) related): implicated via orthology, IEA based on PLIN4 (Hsa)
- lmn-1 (Lamin-1): implicated, IMP PMID:37624850 | implicated via orthology, IEA based on LamC (Dme)
- myo-1 (Myosin-1): marker via orthology, IEA based on MYH8 (Hsa)
- myo-2 (Myosin-2): marker via orthology, IEA based on MYH8 (Hsa)
- myo-5 (MYOsin heavy chain structural genes): marker via orthology, IEA based on MYH8 (Hsa)
- nhl-1 (RING finger protein nhl-1;RING-type domain-containing protein): implicated via orthology, IEA based on tn (Dme)
- sgca-1 (CADG domain-containing protein;Dystroglycan-type cadherin-like domain-containing protein): implicated via orthology, IEA based on SGCA (Hsa)
- sgcb-1 (Beta-sarcoglycan): implicated via orthology, IEA based on SGCB (Hsa)
- sgn-1 (Sarcoglycan complex subunit protein): implicated via orthology, IEA based on SGCD (Hsa), Scgδ (Dme)
- stn-1 (Syntrophin-1): implicated via orthology, IEA based on Syn1 (Dme)
- T07A5.1 (uncharacterized protein): marker via orthology, IEA based on FKTN (Hsa)
- T07D3.4 (Nucleotidyltransferase family protein;W02B3.4-like N-terminal domain-containing protein): marker via orthology, IEA based on FKTN (Hsa)
- unc-54 (Myosin-4): marker via orthology, IEA based on MYH8 (Hsa)
- W02B3.4 (uncharacterized protein): marker via orthology, IEA based on FKTN (Hsa)
- W02B3.7 (uncharacterized protein): marker via orthology, IEA based on FKTN (Hsa)
- Y22D7AL.11 (W02B3.4-like N-terminal domain-containing protein): marker via orthology, IEA based on FKTN (Hsa)

Further genes annotated to more specific terms (107):
alp-1, anoh-1, ant-1.1, ant-1.2, ant-1.3, ant-1.4, asah-1, asah-2, asd-1, B0228.7, bgnt-1.1, bgnt-1.2, bgnt-1.3, bgnt-1.4, bgnt-1.5, bgnt-1.6, bgnt-1.7, bgnt-1.8, C29A12.6, C45B2.6, C47E12.2, cdc-48.1, cdc-48.2, cdh-4, chn-1,
clh-2, clh-3, clh-4, cri-2, ctn-1, daf-12, dgn-2, dhc-1, dnj-13, dnj-24, dpm-3, dyb-1, dyc-1, egl-19, elp-1, emb-9, emr-1, etr-1, F23F1.5, F25B4.7, F56F11.4, fce-1, fln-1, fox-1, frg-1,
gipc-1, gipc-2, gldi-4, gsr-1, hif-1, hlh-1, hmgr-1, hrpa-1, ifa-1, ifa-3, ifb-2, ifc-1, igdb-2, ina-1, inpp-5K, ipla-2, ipla-3, K08D12.3, lem-2, lge-1, mbl-1, mec-5, memb-1, memb-2, msi-1,
mua-6, myo-3, nbet-1, nex-2, nhr-48, pabp-2, pfk-1.1, rilp-1, rme-2, rpt-6, slo-1, snf-6, soc-3, sqd-1, sqst-1, sqst-2, sqst-3, sqst-4, stn-2, T19D12.4, tag-335, timp-1, trip-4, trpp-11, tsr-1,
unc-22, unc-30, unc-39, unc-75, unc-83, unc-97, zyg-12
